# VOLINANSERIN

Organism: Homo sapiens
Source: Probes & Drugs

Targets (14):
- ADRA1A (adrenoceptor alpha 1A): biochemical pActivity 6.38
- ADRA1B (adrenoceptor alpha 1B): biochemical pActivity 6.38
- ADRA1D (adrenoceptor alpha 1D): biochemical pActivity 6.38
- ADRA2B (adrenoceptor alpha 2B): biochemical pActivity 5.89
- DRD1 (dopamine receptor D1): biochemical pActivity 6.07
- DRD2 (dopamine receptor D2): biochemical pActivity 5.77; cellular pActivity 5.89
- HRH1 (histamine receptor H1): biochemical pActivity 6.88; cellular pActivity 6.0
- HTR2A (5-hydroxytryptamine receptor 2A): antagonist; biochemical pActivity 7.9; cellular pActivity 9.52; drug target
- HTR2B (5-hydroxytryptamine receptor 2B): antagonist; biochemical pActivity 6.0; cellular pActivity 5.9
- HTR2C (5-hydroxytryptamine receptor 2C): inhibitor, antagonist; biochemical pActivity 7.6; cellular pActivity 7.2
- KCNH2 (potassium voltage-gated channel subfamily H member 2): inhibitor; biochemical pActivity 5.96; cellular pActivity 5.96
- KCNQ1 (potassium voltage-gated channel subfamily Q member 1): biochemical pActivity 5.97
- OPRK1 (opioid receptor kappa 1): biochemical pActivity 6.99
- TMEM97 (transmembrane protein 97): biochemical pActivity 6.69
